Transcription factor: TFAP2B (transcription factor AP-2 beta)
Species: Homo sapiens
Database: ChEA3 tissue library, fibroblast
Content: genes co-expressed with the factor in samples of this tissue

Co-expressed genes (300):
IGHV3-22, SLC8A2, NT5C1A, SV2B, SLC22A3, ALOX15, CRISPLD1, BHLHE22, CCN3, ADAMTS9, CHAT, NCAN, HLA-DRB5, NAT8B, NRCAM, SULF1, PRIMA1, ART5, RPS23P4, AC092013.1, NKX3-2, JPH4, HTRA3, CYP4X1, TCEAL5,
NAT8, MELTF, CILP, SYNDIG1, AKAP12, IRAK3, WNT11, APCDD1, SPOCK2, PLPPR5, SLC9A2, RGL1, PITX2, SCIN, CHST2, PCBP2P3, TRGV8, MXRA5Y, RNASEH2CP1, PTGER3, LGMN, RTN4RL2, BEX1, CES1, NPY4R2,
KCTD12, ABTB1, NGEF, TSKU, VLDLR, TAS2R2, TSPAN18, RP3-455E7.1, LIFR, KCNH5, MPZ, LMX1B, PPP2R2B, RGS7BP, DMRT2, PCDH7, KLHL24, ABAT, THSD7B, CLIC6, LCN1, EGFL6, SLC5A7, CRABP2, GALNT3,
TLE3, MEGF10, EGR4, OR2C3, EPHB6, SNCA, PDPN, KRTAP10-10, AADACL2, CYP26B1, EGR3, MMP11, ZAR1, SLC9A3, PDE2A, HIC1, COL3A1, PPP1R12B, RP4-631H13.4, CPA4, DCHS1, TBX18, CLCA2, SESN3, ADAMTS15,
CA11, EN1, ANKRD63, ALX1, PTGFRN, KIAA1755, RRH, ERCC6, PRSS12, ALKAL2, VIT, CTC-281F24.5, MICOS10-NBL1, CNTN3, TMEM132B, ANKRD33B, LY86, TXNRD1, RP11-19N8.3, TEX36, IGLV8OR8-1, TRPC7, PDE7B, DLL1, TLL2,
HEG1, RP11-810K23.7, TMEM74, SPATC1, PCSK9, WWTR1, RP11-250H24.2, CPNE4, SLC10A4, LLNLF-191C12.1, RP11-96A1.4, SLC18A3, NPR3, RSPO1, MAP4K4, C14orf132, HPCAL4, BDKRB2, HPGD, GPR153, MARCO, LRIT3, STAT3, TSSK5P, TSPAN11,
COL11A1, SYNM, NUDT4, HEPH, CRIP1P3, PEX5L, COL5A2, MBP, OPN1LW, CYP27A1, RP1-72E17.2, G0S2, NBPF1, NYNRIN, PTK2B, PPFIA2, RP11-10E6.1, SLC38A4, RECK, TRIM67, SHOX2, RP1-300I2.2, PACSIN2, ANKRD29, PCDHGA12,
CSGALNACT1, ARMCX2, RP11-1081M5.3, PKDCC, LYNX1, MID1IP1, NTRK2, WNT2B, PRB2, WDR86, PTPRQ, SEZ6L2, C22orf42, GBP2, RP4-663N10.3, SMOC1, SMIM23, CSMD2, KB-1410C5.1, IRX3, HOXD12, SPTLC3, OR2T4, GFRA1, ANO6,
GDF5, KCNJ1, SPATA31F1, MN1, C1QTNF6, ACTR2, FGL2, IQSEC3, REXO1L5P, UBE2U, RP11-261B23.2, CICP16, APLP2, SSX6P, LINC02694, RP11-350J20.9, EFNB3, RP11-769N21.2, PGR, GS1-600G8.4, LAMA3, DNAI2, GRIA1, NTN1, RARRES1,
GPRC5B, MIPEPP2, TFAP2E, RGMA, PAK3, KCNAB2, LDLRAD4, USP17L11, SLC9A3P3, NFE2L1, FNDC1, RP11-321E2.2, CADPS, CT476828.20, GPR149, SLC22A8, SHROOM4, SPATA31E2P, OSBPL9P4, SOS1, NBPF4, BTG2, CTD-3244O18.5, TSPYL2, RBMXL3,
CLSTN3, RP11-116B13.1, FAM47B, SLC35E2B, USP17L7, PPP1R26P4, CMA1, KCNC3, PLEKHA4, RP11-126O22.8, SULF2, PTCD2P2, CTNNA3, APOBEC1, RP11-535N6.2, DYNLL2, RESP18, SLC22A24, CXCR2P1, GPR6, SLC26A9, LRIT1, KRT37, CXCL12, GPNMB,
DOK5, TGM7, ITGA8, TAS2R38, MEST, BEND7, PPDPFL, AC096553.5, NRGN, IGFBP1, CALCA, RASGRP1, TAMALIN, MYO15B, LIPF, NWD2, PLEKHA6, PRDM11, APOL3, SLC12A2, RP11-154D9.1, TBC1D29P, REXO1L12P, THSD4, ZNF971P
